# Loeys-Dietz syndrome 6

Organism: Homo sapiens
Source: Alliance of Genome Resources disease annotations
Evidence codes: IAGP association of genotype and phenotype

A Loeys-Dietz syndrome characterized by aortic/arterial aneurysm and dissection in association with connective tissue findings that has material basis in heterozygous mutation in the SMAD2 gene (601366) on chromosome 18q21.

Associated genes (1):
- SMAD2 (SMAD family member 2): implicated, IAGP

Identifier: DOID:0060964
Synonyms: LDS6
Parent terms: is a Loeys-Dietz syndrome
